# mitochondrion organization (GO:0007005)

Organism: Saccharomyces cerevisiae
Source: YeastEnrichr library GO Biological Process 2018
Set type: genes annotated to a Gene Ontology biological process

Genes (66):
- ECM10 (Hsp70 family ATPase ECM10)
- SIM1 (putative glucosidase SIM1)
- COX23 (Cox23p)
- MSP1 (protein-degrading AAA family ATPase MSP1)
- IMP2 (endopeptidase catalytic subunit)
- ILV5 (ketol-acid reductoisomerase)
- RSP5 (NEDD4 family E3 ubiquitin-protein ligase)
- TOM5 (Tom5p)
- RIM2 (Rim2p)
- TAZ1 (lysophosphatidylcholine acyltransferase)
- MDJ1 (Mdj1p)
- RIM1 (Rim1p)
- VPS13 (membrane morphogenesis protein VPS13)
- TIM17 (protein transporter TIM17)
- POR1 (porin POR1)
- ILM1 (Ilm1p)
- MCP1 (Mcp1p)
- GEP5 (Gep5p)
- TOM71 (protein channel TOM71)
- HSP60 (chaperone ATPase HSP60)
- IMP1 (endopeptidase catalytic subunit IMP1)
- YTA12 (m-AAA protease subunit YTA12)
- GEM1 (ERMES complex Ca(2+)-binding regulatory GTPase GEM1)
- ATP18 (F1F0 ATP synthase subunit i)
- STI1 (Hsp90 cochaperone STI1)
- PHB1 (prohibitin subunit PHB1)
- MEF2 (mitochondrial elongation factor MEF2)
- MAM3 (Mam3p)
- FMC1 (Fmc1p)
- RRG1 (Rrg1p)
- HSP78 (chaperone ATPase HSP78)
- REX2 (Rex2p)
- ATP25 (Atp25p)
- GGC1 (Ggc1p)
- CCM1 (Ccm1p)
- MDM10 (Mdm10p)
- CCE1 (cruciform cutting endonuclease)
- UPS3 (Ups3p)
- SUN4 (putative glucosidase SUN4)
- RPM2 (ribonuclease P)
- INA17 (Ina17p)
- COA4 (Coa4p)
- RRG8 (Rrg8p)
- PIM1 (ATP-dependent Lon protease PIM1)
- RPO41 (DNA-directed RNA polymerase)
- MHR1 (mitochondrial 54S ribosomal protein mL67 MHR1)
- RRG9 (mitochondrial ribosome assembly protein RRG9)
- INA22 (Ina22p)
- TOM70 (protein channel TOM70)
- ATP23 (putative metalloprotease)
- SAR1 (Arf family GTPase SAR1)
- MFB1 (Mfb1p)
- MMM1 (ERMES complex subunit MMM1)
- CYC2 (oxidoreductase)
- CMC2 (Cmc2p)
- MGM101 (Mgm101p)
- CQD2 (Cqd2p)
- MSH1 (mismatch repair ATPase MSH1)
- CRD1 (cardiolipin synthase)
- SML1 (ribonucleotide reductase inhibiting protein SML1)
- NCA3 (SUN family protein NCA3)
- SED1 (Sed1p)
- FIS1 (Fis1p)
- OM14 (Om14p)
- HSP82 (Hsp90 family chaperone HSP82)
- COX13 (cytochrome c oxidase subunit VIa)
